Organism: Homo sapiens
Source: Probes & Drugs

Targets (4):
- POLB (DNA polymerase beta): biochemical pActivity 4.1
- MAPT (microtubule associated protein tau): biochemical pActivity 4.9
- LMNA (lamin A/C): biochemical pActivity 5.4
- TP53 (tumor protein p53): biochemical pActivity 5.45

Compound: PD226829
